Gene-disease associations from all sources, text mining included, DisGeNET
Organism: Homo sapiens

Malignant lymphoma centroblastic, diffuse: BCL2, F10, MCL1, PTPRC
Malignant lymphoma in remission: MS4A1, KRT20
Malignant lymphoma of spleen: EPHB2, MAPK1
Malignant lymphoma of testis: MYD88, PDCD1, CD274, PDCD1LG2
Malignant lymphoma, mixed small and large cell, diffuse: MME
Malignant lymphomatous polyposis: CCND1, IGH
Malignant melanoma - category: HRAS, KRAS
Malignant melanoma of anus: NF1
Malignant melanoma of breast: BRAF, CXCR3
Malignant melanoma of rectum: NRAS
Malignant melanoma of vulva: KIT, CD274
Malignant melanoma, regressing: CD274
Malignant mesenchymal tumor: CDH11, IGF2, MME, VIM
Malignant mesothelioma of pericardium: CDKN2A, PADI4, DHX40, H3P10
Malignant mixed salivary gland tumor: CDK4, LYN, MDM2, MYC
Malignant neoplasm of abdomen: BRCA1, ERBB2, FBN1, SCGB2A1
Malignant neoplasm of abdominal part of esophagus: CTNNA1, CXCL1, HMOX1, IL5, MXI1
Malignant neoplasm of anal canal: SMUG1
Malignant neoplasm of ascending colon: MSH2, UVRAG, CASD1
Malignant neoplasm of body of stomach: ANXA1, IL6ST, TFF1, TXNIP
Malignant neoplasm of cecum: CCND1, CTNNB1, KRAS, KRT20, TP53
Malignant neoplasm of cerebrum: CAMK4, TP53, MNS16A
Malignant neoplasm of cheek mucosa: FAS, FASLG, CDKN2A, TP53, H3P10
Malignant neoplasm of connective and other soft tissue, site unspecified: ADSS2, CCL2, TP53, ADSS1
Malignant neoplasm of duodenum: APC, ERBB2, JAK2, MDK, PMS2
Malignant neoplasm of endocrine gland: CRHR1, RET, SOD2, ADIPOQ, LINC02210-CRHR1
Malignant neoplasm of endocrine pancreas: PCSK1
Malignant neoplasm of heart: CYP1A2
Malignant neoplasm of larnyx stage IV: ADH1B, CDH1
Malignant neoplasm of lower third of esophagus: CTNNA1, CXCL1, HMOX1, IL5, MXI1
Malignant neoplasm of middle third of esophagus: CTNNA1, CXCL1, HMOX1, IL5, MXI1
Malignant neoplasm of other and unspecified sites: VAC14, C10orf143
Malignant neoplasm of other major salivary glands: GON4L
Malignant neoplasm of other specified part of esophagus: CTNNA1, CXCL1, HMOX1, IL5, MXI1
Malignant neoplasm of pituitary gland: CDKN1B, CIB1
Malignant neoplasm of posterior wall of oropharynx: ADH1B, HLA-DQB1, KCNC4, WDFY3
Malignant neoplasm of retina: RB1
Malignant neoplasm of scrotum: CDKN2A, CDKN2B
Malignant neoplasm of spleen: HRAS
Malignant neoplasm of stomach stage I: CRP, MAPK8IP2
